Organism: Candida albicans SC5314
Source: Gene Ontology annotations
Aspect: biological process
Evidence codes: IEA electronic annotation

Genes annotated directly (1):
- CDC42 (Rho family GTPase): acts upstream of or within, IEA

Further genes annotated to more specific terms (5):
FLC2, PKC1, RHO1, ROM2, SAC7

GO term: regulation of beta-glucan biosynthetic process
Any process that modulates the frequency, rate or extent of the chemical reactions and pathways relusting in the formation of beta-glucans.
Identifier: GO:0032951
Synonyms: regulation of beta-glucan anabolism; regulation of beta-glucan biosynthesis; regulation of beta-glucan formation; regulation of beta-glucan synthesis
Parent terms: is a regulation of glucan biosynthetic process; is a regulation of beta-glucan metabolic process
Regulates: regulates beta-glucan biosynthetic process
Child terms with annotated genes: regulation of (1->3)-beta-D-glucan biosynthetic process (5); regulation of fungal-type cell wall beta-glucan biosynthetic process (2)
